isolated ectopia lentis
Homo sapiens, Rat Genome Database disease ontology annotations

A lens disease characterized by abnormal stretching of the zonular fibers resulting in dislocation of the lens. This dislocation may be mild to severe and may progress with age.

Identifier: DOID:0111148
Synonyms: familial ectopia lentis; IEL
Parent terms: is a Ectopia Lentis
Child terms with annotated genes: autosomal recessive isolated ectopia lentis 2 (1); autosomal dominant isolated ectopia lentis 1 (1)
Evidence codes: IAGP association of genotype and phenotype

Genes annotated directly (1):
- FBN1 (fibrillin 1): IAGP from ClinVar PMID:11700157; IAGP from ClinVar PMID:11826022; IAGP from ClinVar PMID:25741868; 2 more

Further genes annotated to more specific terms (1):
- ADAMTSL4 (ADAMTS like 4)
